Transcription factor: BCL6B (BCL6B transcription repressor)
Species: Homo sapiens
Database: ChEA3 tissue library, lung
Content: genes co-expressed with the factor in samples of this tissue

Co-expressed genes (300):
ERG, CDH5, RASIP1, PCDH12, CD34, CYYR1, MMRN2, ROBO4, CLEC14A, CD93, LYVE1, DIPK2B, EDNRB, ADGRL4, EFCC1, SPARCL1, ARHGEF15, ACE, GIMAP8, NOTCH4, ABI3BP, SOX7, HSPA12B, TIMP3, ENPP2,
KDR, RHOJ, TNS1, ACVRL1, AOC3, TEK, ADH1B, DLL4, FGD5, ADCY4, HEYL, VEGFD, LDB2, SELENOP, TBX4, EPAS1, LMCD1, ECM2, CGNL1, SCN4B, NPNT, A2M, SLCO2A1, SOX17, PTPRB,
SCARF1, RAMP2, CLIC5, MGP, SHANK3, AFAP1L1, GJA4, ABCA8, PALD1, CLEC1A, AQP1, CALCRL, SYNPO, ARHGAP31, LHFPL6, FHL5, PRELP, LTBP4, S1PR1, COL6A6, C1QTNF7, VWF, PCDH17, EMP2, TSPAN12,
IL33, SOX18, CYBRD1, CCL14, LMO2, GPC3, TNXB, SHROOM4, KCTD12, FMO2, C1QTNF5, C1orf115, MGAT3, CTSO, ARAP3, MAMDC2, DKK2, BMP5, SNX1, FAM13C, CA4, GRIA1, CLEC3B, SH3BP5, DOCK6,
FLT4, RASL12, SH3D19, SLIT3, FLT1, PCDHB4, FHL1, CBX7, GALNT18, FAM107A, LRRC32, JAM2, EXOC3L1, CX3CL1, PTPN21, TNS2, CLDN5, IL1R1, PRX, LAPTM4A, RAI2, SASH1, VASH1, LUM, MEF2A,
RP5-1052I5.2, CHRDL1, EMCN, CCDC85A, SFTPA1, DLC1, HEG1, EDNRA, PMP22, DPT, ADARB1, RXFP1, KANK2, QKI, AQP4, ADGRF5, PLVAP, ITM2B, CLIC2, TGFBR2, SPON1, CALCOCO1, RGS5, RAB11FIP1, HLX,
NPR1, KCNK3, PREX2, DPYSL2, SOCS3, HIGD1B, STX12, SFTPC, APLN, MAOB, TACC1, PODXL, PALM2AKAP2, SERPING1, SCN7A, ITGA8, TIE1, ARRB1, NKD1, RGL1, ANOS1, ARGLU1, GDF10, ADAMTS7P3, ICAM1,
CIRBP, THBD, GIPC2, SFTPA2, RTKN2, KANK3, PLSCR4, EGFL6, C7, MTARC2, KL, ENTREP1, SEMA3G, MYH10, PLPP3, IGSF10, CMKLR1, SEMA6A, SLC39A8, LEPR, TCF4, NXPH3, PDLIM3, PAPSS2, RBMS2,
SLIT2, CD302, PLEKHG1, TRPC6, PDZD2, LIMS2, RAPGEF5, CCL21, PLXND1, APOL3, C1orf198, EOGT, WWC2, LMO7, AGER, DAAM2, SOCS2, SPOCK2, FZD4, NDNF, ADAMTS8, TMT1A, TBC1D9, TLE2, COL6A5,
RERG, ZBTB4, WSB1, DCHS1, NHSL1, LAMP3, CLDN18, CASKIN2, LCN6, GRK5, HECW2, FAM162B, STXBP6, UBL3, ACKR1, HLA-E, RPS6KA2, GPIHBP1, SHE, OR2S1P, DOCK4, SGCG, ARHGEF26, LIMCH1, RAPGEF3,
MYCT1, APLNR, MYH11, THSD1, DEPP1, P2RY14, FBLN1, RAMP3, LRCH1, RIPOR1, RBM6, OR5AK4P, ANKRD29, NOSTRIN, STOM, CTDSP2, RNF146, SWAP70, SUSD6, TSPAN13, SORBS1, ADAMTSL2, CCM2L, PRKCE, GABBR1,
NR4A1, SLC34A2, KLF9, MAN1A1, PDPN, BTNL9, SAMHD1, PLA1A, ADGRL2, SH2D3C, ETS2, RAPGEF4, HSPB8, CAT, INMT, TMEM100, FIBIN, ENG, APOLD1, CAB39L, CACNA2D2, APLP2, PECAM1, HDAC7, DACH1
